Set: PMC7912299 F4
Species: Homo sapiens
Database: Enrichr library PFOCR Pathways 2023
Study: PMC7912299
Set type: genes read from a pathway figure of a published paper
Resource: https://pfocr.wikipathways.org/

Genes (9):
- ACLY (ATP citrate lyase)
- GLS (glutaminase)
- FLNB (filamin B)
- ACO2 (aconitase 2)
- SLC13A5 (solute carrier family 13 member 5)
- CIC (capicua transcriptional repressor)
- FH (fumarate hydratase)
- HMGCR (3-hydroxy-3-methylglutaryl-CoA reductase)
- ACO1 (aconitase 1)
